# PD233568

Organism: Homo sapiens
Source: Probes & Drugs

Targets (6):
- FTL (ferritin light chain): biochemical pActivity 4.5
- GAA (alpha glucosidase): biochemical pActivity 5.75
- LMNA (lamin A/C): biochemical pActivity 6.25
- MAPK1 (mitogen-activated protein kinase 1): biochemical pActivity 5.1
- MAPT (microtubule associated protein tau): biochemical pActivity 4.85
- RORC (RAR related orphan receptor C): biochemical pActivity 5.0
